# lethal congenital contracture syndrome 3

Organism: Rattus norvegicus
Source: Rat Genome Database disease ontology annotations
Evidence codes: ISO sequence orthology

A lethal congenital contracture syndrome that has material basis in homozygous mutation in the PIP5K1C gene on chromosome 19p13.

Genes annotated directly (1):
- Pip5k1c (phosphatidylinositol-4-phosphate 5-kinase type 1 gamma): ISO from CTD; ISO from OMIM; ISO from ClinVar PMID:17701898

Identifier: DOID:0060653
Synonyms: LCCS3; multiple contractural syndrome, Israeli Bedouin type B; multiple contracture syndrome, Israeli Bedouin type B
Parent terms: is a lethal congenital contracture syndrome; is a muscular atrophy; is a Contracture
